GO term: gene silencing by piRNA-directed DNA methylation
Species: Rattus norvegicus
Database: Gene Ontology annotations
Description: A small RNA-based gene silencing process in which Piwi-associated RNAs (piRNAs) guide de novo DNA methylation. This results in a heterochromatin assembly, a chromatin conformation that is refractory to transcription.
Identifier: GO:0141176
Parent terms: is a DNA methylation-dependent constitutive heterochromatin formation; is a piRNA-mediated heterochromatin formation
Child terms with annotated genes: transposable element silencing by piRNA-mediated DNA methylation (17)
Aspect: biological process
Evidence codes: ISO sequence orthology

Genes annotated directly (2):
- Dnmt3b (DNA methyltransferase 3 beta): acts upstream of or within, ISO
- Spocd1 (SPOC domain containing 1): involved in, ISO

Further genes annotated to more specific terms (16):
Piwil2, Tdrd12, Tdrd5, Piwil4, Tdrd9, Spin1, Tdrd1, Dnmt3a, Mael, Dnmt3l, C1h19orf84, Fkbp6, Dnmt3c, Ddx4, Mov10l1, Tex15
